# Follistatin-like, N-terminal

Organism: Homo sapiens
Source: Harmonizome dataset InterPro Predicted Protein Domain Annotations
Set type: protein domain
Association: protein-protein domain associations by sequence similarity to domain signatures
Measurement: association by computational motif search

Genes (11):
AGRN, DNER, FCGBP, FST, FSTL1, FSTL3, SLIT1, SLIT2, SNED1, SPARC, SPARCL1

Link: https://www.ebi.ac.uk/interpro/entry/IPR003645
